# familial cold autoinflammatory syndrome

Organism: Homo sapiens
Source: GenCC gene-disease validity submissions

Genes (1):
- NLRP3 (NLR family pyrin domain containing 3): supportive (autosomal dominant, Orphanet) PMID:11687797; definitive (autosomal dominant, G2P) PMID:11687797

Identifier: MONDO:0018768
